Organism: Homo sapiens
Source: TransmiR v3, literature

Activated microRNAs (1):
- hsa-mir-200a: HCT116, ChIP; PMID 34706761

Transcription factor: MYSM1 (Myb like, SWIRM and MPN domains 1)
